Organism: Canis lupus familiaris
Source: Gene Ontology annotations
Aspect: cellular component
Evidence codes: IBA biological aspect of ancestor; IEA electronic annotation

Genes annotated directly (2):
- BRF2: part of, IBA; IEA
- GTF2B: part of, IBA; IEA

Genes annotated directly: part of, IEA (10):
BRF1, ERCC3, GTF2A1, GTF2H3, RECQL5, RPAP2, RPRD1A, RPRD1B, RPRD2, TAF10

GO term: transcription preinitiation complex
A protein-DNA complex composed of proteins binding promoter DNA to form the transcriptional preinitiation complex (PIC), the formation of which is a prerequisite for transcription.
Identifier: GO:0097550
Synonyms: DNA-templated transcriptional preinitiation complex; transcriptional pre-initiation complex; transcriptional preinitiation complex
Parent terms: is a protein-DNA complex
